# hypertrophic cardiomyopathy

Organism: Drosophila melanogaster
Source: Alliance of Genome Resources disease annotations
Evidence codes: IEA electronic annotation

An intrinsic cardiomyopathy that is characterized by abnormal thickening (hypertrophy) of the heart without any obvious cause.

Associated genes (81):
- 5-HT2B (5-hydroxytryptamine (serotonin) receptor 2B): implicated via orthology, IEA based on Htr2b (Mmu)
- Acer (Angiotensin-converting enzyme-related): marker via orthology, IEA based on ACE2 (Hsa) | implicated via orthology, IEA based on ACE (Hsa)
- Act57B (Actin 57B): implicated, CEA (P{UAS-Act57B.A296S}unspecified) PMID:28903042; CEA (P{UAS-GFP.Act57B}unspecified) PMID:28903042; CEA (P{UAS-GFP.Act57B.A296S}unspecified) PMID:28903042
- Ance (Angiotensin converting enzyme): implicated via orthology, IEA based on ACE (Hsa)
- Ance-2 (Ance-2): implicated via orthology, IEA based on ACE (Hsa)
- Ance-3 (Ance-3): implicated via orthology, IEA based on ACE (Hsa) | marker via orthology, IEA based on ACE2 (Hsa)
- Ance-4 (Ance-4): implicated via orthology, IEA based on ACE (Hsa)
- Ance-5 (Ance-5): implicated via orthology, IEA based on ACE (Hsa)
- Ant2 (Adenine nucleotide translocase 2): implicated via orthology, IEA based on PET9 (Sce), SLC25A4 (Hsa)
- Atg6 (Autophagy-related 6): marker via orthology, IEA based on BECN1 (Hsa)
- Ca-alpha1D (Ca[2+]-channel protein alpha[[1]] subunit D): implicated via orthology, IEA based on CACNA1C (Hsa)
- Ca-beta (Ca2+-channel-protein-beta-subunit): implicated via orthology, IEA based on CACNB2 (Hsa)
- CalpA (Calpain-A): marker via orthology, IEA based on Capn2 (Rno)
- CalpB (Calpain-B): marker via orthology, IEA based on Capn2 (Rno)
- CG14740 (uncharacterized protein): implicated via orthology, IEA based on CS (Hsa)
- CG18528 (uncharacterized protein): implicated via orthology, IEA based on gtpbp3 (Dre)
- CG31715 (uncharacterized protein): implicated via orthology, IEA based on Mtpn (Mmu)
- CG32281 (uncharacterized protein): implicated via orthology, IEA based on TRM5 (Sce)
- CG3803 (uncharacterized protein): implicated via orthology, IEA based on COX15 (Hsa)
- CG7423 (uncharacterized protein): implicated via orthology, IEA based on Mtpn (Mmu)
- Cirl (Calcium-independent receptor for alpha-latrotoxin): marker via orthology, IEA based on ADGRL4 (Hsa)
- COX6B (Cytochrome c oxidase subunit 6B): implicated via orthology, IEA based on COX12 (Sce)
- csw (corkscrew): implicated via orthology, IEA based on Ptpn11 (Mmu)
- CtsL1 (Cathepsin L1): implicated via orthology, IEA based on CTSL (Hsa)
- CtsL4 (Cathepsin L4): implicated via orthology, IEA based on CTSL (Hsa)
- Cyp303a1 (Cytochrome P450 303a1): marker via orthology, IEA based on Cyp2e1 (Rno)
- Cyp304a1 (Cytochrome P450 304a1): marker via orthology, IEA based on Cyp2e1 (Rno)
- Cyp305a1 (Cytochrome P450 305a1): marker via orthology, IEA based on Cyp2e1 (Rno)
- Cyp4d8 (Cytochrome P450 4d8): marker via orthology, IEA based on Cyp4f5 (Rno)
- Dcp-1 (Death caspase-1): marker via orthology, IEA based on Casp3 (Rno)
- Decay (Death executioner caspase related to Apopain/Yama): marker via orthology, IEA based on Casp3 (Rno)
- Dip-C (Dipeptidase C): implicated via orthology, IEA based on Pepd (Mmu)
- Drice (Death related ICE-like caspase): marker via orthology, IEA based on Casp3 (Rno)
- Egfr (Epidermal growth factor receptor): implicated via orthology, IEA based on Erbb2 (Rno)
- flr (flare): implicated via orthology, IEA based on AIP1 (Sce)
- Ho (Heme oxygenase): marker via orthology, IEA based on Hmox1 (Rno)
- InR (Insulin-like receptor): marker via orthology, IEA based on IGF1R (Hsa)
- jp (junctophilin): marker via orthology, IEA based on Jph2 (Rno)
- kdn (knockdown): implicated via orthology, IEA based on CS (Hsa)
- Lamp1 (Lamp1): implicated via orthology, IEA based on LAMP2 (Hsa), Lamp2 (Rno)
- Lztr1 (Leucine zipper like transcription regulator 1): implicated via orthology, IEA based on LZTR1 (Hsa)
- Mhc (Myosin heavy chain): implicated via orthology, IEA based on MYH7 (Hsa), MYH7B (Hsa), Myh7b (Rno); IEA based on MYH7 (Hsa)
- Mlp84B (Muscle LIM protein at 84B): implicated via orthology, IEA based on CSRP3 (Hsa), Csrp3 (Mmu)
- MnM (myomesin and myosin binding protein): implicated via orthology, IEA based on MYBPC3 (Hsa)
- ND-49 (NADH dehydrogenase (ubiquinone) 49 kDa subunit): implicated via orthology, IEA based on NDUFS2 (Hsa)
- ND-49L (NADH dehydrogenase (ubiquinone) 49 kDa subunit-like): implicated via orthology, IEA based on NDUFS2 (Hsa)
- ND-B14.5A (NADH dehydrogenase (ubiquinone) B14.5 A subunit): implicated via orthology, IEA based on ndufa7 (Dre)
- ND-B14.5AL (NADH dehydrogenase (ubiquinone) B14.5 A subunit-like): implicated via orthology, IEA based on ndufa7 (Dre)
- nec (necrotic): implicated via orthology, IEA based on AGT (Hsa)
- Orai (orai): implicated, CEA (P{UAS-Orai.CA}unspecified) PMID:34951542
- phtm (phantom): marker via orthology, IEA based on Cyp2e1 (Rno)
- Ras85D (Ras oncogene at 85D): implicated, CEA (P{UAS-Ras85D.V12}unspecified) PMID:34951542
- Scox (Synthesis of cytochrome c oxidase): implicated via orthology, IEA based on SCO1 (Sce), SCO2 (Hsa)
- SdhD (Succinate dehydrogenase, subunit D): implicated via orthology, IEA based on SDH4 (Sce)
- sesB (stress-sensitive B): implicated via orthology, IEA based on PET9 (Sce), SLC25A4 (Hsa)
- Snmp1 (Sensory neuron membrane protein 1): marker via orthology, IEA based on Cd36 (Rno)
- Snmp2 (Sensory neuron membrane protein 2): marker via orthology, IEA based on Cd36 (Rno)
- Spn27A (Serpin 27A): implicated via orthology, IEA based on AGT (Hsa)
- Spn28B (Serpin 28B): implicated via orthology, IEA based on AGT (Hsa)
- Spn28Da (Serpin 28Da): implicated via orthology, IEA based on AGT (Hsa)
- Spn28Db (Serpin 28Db): implicated via orthology, IEA based on AGT (Hsa)
- Spn28F (Serpin 28F): implicated via orthology, IEA based on AGT (Hsa)
- Spn31A (Serpin 31A): implicated via orthology, IEA based on AGT (Hsa)
- Spn38F (Serpin 38F): implicated via orthology, IEA based on AGT (Hsa)
- Spn42Dd (Serpin 42Dd): implicated via orthology, IEA based on AGT (Hsa)
- Spn43Aa (Serpin 43Aa): implicated via orthology, IEA based on AGT (Hsa)
- Spn47C (Serpin 47C): implicated via orthology, IEA based on AGT (Hsa)
- Spn53F (Serpin 53F): implicated via orthology, IEA based on AGT (Hsa)
- Spn55B (Serpin 55B): implicated via orthology, IEA based on AGT (Hsa)
- Spn88Ea (Serpin 88Ea): implicated via orthology, IEA based on AGT (Hsa)
- Spn88Eb (Serpin 88Eb): implicated via orthology, IEA based on AGT (Hsa)
- spo (spook): marker via orthology, IEA based on Cyp1a1 (Rno), Cyp1b1 (Rno)
- spok (spookier): marker via orthology, IEA based on Cyp1a1 (Rno), Cyp1b1 (Rno)
- ss (spineless): implicated via orthology, IEA based on Ahr (Rno)
- Stim (Stromal interaction molecule): implicated, CEA (P{UASp-Stim.DDAA.EGFP}unspecified) PMID:34951542
- Tak1 (TGF-beta activated kinase 1): marker via orthology, IEA based on MAP3K7 (Hsa)
- Takl1 (Tak1-like 1): marker via orthology, IEA based on MAP3K7 (Hsa)
- Timp (Tissue inhibitor of metalloproteases): marker via orthology, IEA based on TIMP2 (Hsa)
- up (upheld): implicated via orthology, IEA based on TNNT2 (Hsa), tnnt2a (Dre)
- Vinc (Vinculin): implicated via orthology, IEA based on VCL (Hsa)
- wupA (wings up A): implicated via orthology, IEA based on TNNI3 (Hsa)

Further genes annotated to more specific terms (19):
- Act88F (Actin 88F)
- bt (bent)
- Cam (Calmodulin)
- CG13018 (uncharacterized protein)
- CG3764 (uncharacterized protein)
- CG42376 (uncharacterized protein)
- cher (cheerio)
- Corin (corin)
- Egm (Enigma)
- Fhos (Formin homology 2 domain containing)
- jar (jaguar)
- Mlc-c (Myosin light chain cytoplasmic)
- Mlc1 (Myosin alkali light chain 1)
- Mlc2 (Myosin light chain 2)
- RNaseZ (Ribonuclease Z)
- SNF4Agamma (SNF4/AMP-activated protein kinase gamma subunit)
- sqh (spaghetti squash)
- Tm1 (Tropomyosin 1)
- Tm2 (Tropomyosin 2)

Identifier: DOID:11984
Synonyms: hypertrophic cardiomyopathies; hypertrophic obstructive cardiomyopathies; hypertrophic obstructive cardiomyopathy
Parent terms: is a intrinsic cardiomyopathy; is a subvalvular aortic stenosis
Child terms with annotated genes: COX deficiency, infantile mitochondrial myopathy (4); immunodeficiency 93 (1); familial hypertrophic cardiomyopathy (22); infantile hypertrophic cardiomyopathy (1); nuclear type mitochondrial complex I deficiency 20 (1)
